Organism: Homo sapiens
Source: miEAA, NPInter mature

microRNAs (48):
- hsa-miR-26b-3p
- hsa-miR-148b-3p
- hsa-miR-130a-3p
- hsa-miR-548a-3p
- hsa-miR-100-3p
- hsa-miR-26a-2-3p
- hsa-miR-93-3p
- hsa-miR-802
- hsa-miR-29b-1-5p
- hsa-miR-107
- hsa-miR-548f-3p
- hsa-miR-4265
- hsa-miR-545-3p
- hsa-miR-548g-3p
- hsa-miR-3160-3p
- hsa-miR-548e-3p
- hsa-miR-548p
- hsa-miR-15b-3p
- hsa-miR-29b-2-5p
- hsa-miR-4322
- hsa-miR-23a-3p
- hsa-miR-1297
- hsa-miR-625-3p
- hsa-miR-205-3p
- hsa-miR-4288
- hsa-miR-646
- hsa-miR-23b-3p
- hsa-miR-3148
- hsa-miR-3130-3p
- hsa-miR-212-3p
- hsa-miR-4296
- hsa-miR-138-2-3p
- hsa-miR-497-3p
- hsa-miR-550a-5p
- hsa-miR-505-3p
- hsa-miR-411-3p
- hsa-miR-1323
- hsa-miR-323b-3p
- hsa-miR-548o-3p
- hsa-miR-103a-2-5p
- hsa-miR-382-3p
- hsa-miR-182-3p
- hsa-miR-4271
- hsa-miR-299-3p
- hsa-miR-99a-3p
- hsa-miR-370-3p
- hsa-miR-561-3p
- hsa-miR-610

microRNA set: UBE2R2
